Factor: ceh-2 (Homeobox protein ceh-2)
Species: Caenorhabditis elegans
Database: GTRD 18.06
Method: at least one ChIP-seq meta-cluster of the factor in the promoter, -1000 to +100 bp from the transcription start site

Bound genes (244):
21ur-13444, 21ur-6245, 21ur-8401, adm-4, ahsa-1, akap-17A, anr-58, asd-1, atad-3, atx-2, B0511.17, bag-1, bir-1, bmy-1, bop-1, C01B10.9, C01G10.7, C02B4.8, C02B4.t2, C04A11.t1, C05D2.16, C05D2.17, C06A1.9, C07H6.2, C10C6.8,
C25A1.1, C26B2.7, C41C4.11, C41C4.15, C41C4.9, C45G9.11, C45G9.2, C47E8.4, C49A9.10, C51F7.3, C51F7.4, C53B4.3, calu-2, cav-2, cdc-48.1, ced-5, cest-5.1, chst-1, cnk-1, coa-3, col-71, copz-1, cpr-9, cpsf-1, cyn-10,
cyn-4, D1046.11, D1046.6, D1046.t1, dhhc-4, dnj-28, dpm-3, E02H1.1, E03E2.t1, ears-2, eas-1, ecps-1, eel-1, egg-5, eif-3.B, eif-3.E, eif-4A3, ekl-6, emb-1, exos-8, exos-9, F01D4.5, F08B6.1, F09E5.11, F09E5.18,
F09E5.9, F10E9.4, F10E9.5, F10E9.7, F13A7.14, F22F1.6, F22F1.9, F22F1.t6, F25H9.7, F26G1.1, F28D1.13, F29B9.11, F32E10.10, F35D11.4, F38E11.14, F39G3.3, F44E2.8, F44E2.9, F44E7.17, F44E7.4, F55A11.10, F55A11.11, F55A11.13, F56G4.6, F57F5.7,
F57F5.t1, F59E12.14, gcy-33, gfm-1, glel-1, gly-5, gly-9, H28G03.2, hach-1, hcp-6, hda-11, hsp-90, idhg-1, intk-1, ints-8, ippk-1, jmjd-1.2, K01G5.10, K05C4.7, K08F11.7, K10D2.5, K11H12.12, K11H12.13, K11H12.8, K11H3.11,
K11H3.9, K11H3.t2, K12H4.5, K12H4.6, let-630, lig-4, lin-35, linc-153, lrpr-1, M01F1.9, mex-1, mff-2, mib-1, micu-3, mlcd-1, mog-4, mppb-1, mrpl-18, mrps-35, mrt-2, mtcu-2, mys-1, nmad-1, npp-6, nrde-2,
nspc-17, pdi-6, pfd-5, phka-1, pifk-1A, pinn-1, plrg-1, pole-1, ppcd-1, pph-4.1, pqbp-1.2, prp-19, R01H5.2, R01H5.t1, R12C12.8, R12E2.18, rab-7, rae-1, rict-1, rom-4, rpl-15, rpl-35, rpl-37A, rps-23, rps-24,
rtcb-1, sam-4, sco-1, set-2, ska-1, sls-2.4, sluh-7, smc-3, smu-2, snr-1, snx-13, spd-1, spd-5, spe-48, spgt-1, sre-23, sup-35, supr-1, sws-1, swsn-3, T02E1.9, T03F7.14, T03F7.8, T06C12.16, T07F10.3,
T19B4.8, T19B4.9, taf-12, tag-124, tag-266, tag-267, tag-72, tasp-1, thoc-5, ttll-4, ufd-3, uncp-18, VC5.2, vps-20, vps-51, W02H5.11, W02H5.17, W02H5.2, W03C9.5, W03C9.9, W03H9.2, W04C9.4, wbp-4, wdr-12, wrt-3,
xpo-7, Y106G6H.16, Y17G7B.25, Y32B12B.4, Y34D9A.3, Y48A6C.4, Y49F6B.2, Y49F6B.8, Y54E10A.10, Y62F5A.12, Y73B6BL.29, Y75B8A.31, zipt-9, ZK265.10, ZK484.10, ZK484.9, ZK994.7, ZK994.t2, zyg-1
